fruit
Homo sapiens, Harmonizome dataset GeneRIF Biological Term Annotations

The mature ovary or ovaries of a seed-bearing plant, together with accessory parts, containing the seeds and occurring in a wide variety of forms. (BRENDA Tissue and Enzyme Source Ontology, BTO_0000486)

Set type: biological term
Association: gene-biological term associations from literature-supported statements describing functions of genes
Measurement: association by literature curation

Genes (21):
- ADIPOQ (adiponectin, C1Q and collagen domain containing)
- CAT (catalase)
- CLU (clusterin)
- GSTT1 (glutathione S-transferase theta 1)
- KDR (kinase insert domain receptor)
- LCAT (lecithin-cholesterol acyltransferase)
- LDLR (low density lipoprotein receptor)
- MSRB3 (methionine sulfoxide reductase B3)
- MTHFR (methylenetetrahydrofolate reductase)
- NFE2L2 (NFE2 like bZIP transcription factor 2)
- NFKB1 (nuclear factor kappa B subunit 1)
- NOS2 (nitric oxide synthase 2)
- NOX1 (NADPH oxidase 1)
- NQO1 (NAD(P)H quinone dehydrogenase 1)
- OGG1 (8-oxoguanine DNA glycosylase)
- PCSK9 (proprotein convertase subtilisin/kexin type 9)
- PON1 (paraoxonase 1)
- SLCO2B1 (solute carrier organic anion transporter family member 2B1)
- TARDBP (TAR DNA binding protein)
- TLR2 (toll like receptor 2)
- XPA (XPA, DNA damage recognition and repair factor)
